Organism: Aspergillus nidulans FGSC A4
Source: Gene Ontology annotations
Aspect: cellular component
Evidence codes: IBA biological aspect of ancestor; IEA electronic annotation

Genes annotated directly (1):
- sec13 (GTPase-activating protein SEC13): part of, IBA; IEA

Genes annotated directly: part of, IBA (4):
- ANIA_01190 (protein nup84)
- ANIA_04293 (protein nup133)
- ANIA_05889 (protein seh1)
- ANIA_09109 (protein nup85)

GO term: nuclear pore outer ring
A subcomplex of the nuclear pore complex (NPC) that forms the outer rings of the core scaffold, a lattice-like structure that gives the NPC its shape and strength. In S. cerevisiae, the two outer rings each contain multiple copies of the following proteins: Nup133p, Nup120p, Nup145Cp, Nup85p, Nup84p, Seh1p, and Sec13p. In vertebrates, the two outer rings each contain multiple copies of the following proteins: Nup133, Nup160, Nup96, Nup75, Nup107, Seh1, Sec13, Nup43, Nup37, and ALADIN. Components are arranged in 8-fold symmetrical 'spokes' around the central transport channel. A single 'spoke', can be isolated and is sometimes referred to as the Nup84 complex (S. cerevisiae) or the Nup107-160 complex (vertebrates).
Identifier: GO:0031080
Synonyms: Nup107-120 complex; Nup107-160 complex; Nup84 complex
Parent terms: is a nuclear protein-containing complex; part of nuclear pore
